Organism: Homo sapiens
Source: miEAA, NPInter mature

microRNAs (1):
hsa-miR-16-1-3p

microRNA set: OTOL1
